Disease: amelogenesis imperfecta type 1C
Species: Mus musculus
Database: Alliance of Genome Resources disease annotations
Description: An amelogenesis imperfecta that has material basis in homozygous mutation in the enamelin gene (ENAM).
Identifier: DOID:0110056
Synonyms: AI1C; Amelogenesis Imperfecta, Local Hypoplastic Type, Autosomal Recessive; amelogenesis imperfecta type IC; hypoplastic amelogenesis imperfecta, with or without openbite malocclusion, autosomal recessive
Parent terms: is a autosomal recessive disease; is a amelogenesis imperfecta
Evidence codes: IEA electronic annotation

Associated genes (1):
- Enam (enamelin): implicated via orthology, IEA based on ENAM (Hsa)
